Organism: Homo sapiens
Source: Harmonizome dataset GO Cellular Component Annotations 2023
Set type: cellular component
Association: gene-cellular component associations from curated gene annotations
Measurement: association by literature curation

Genes (10):
ANKRD34A, ASZ1, ANKRD34C, TDRD1, TDRKH, ANKRD34B, DDX4, TDRD5, PIWIL2, MOV10L1

Gene list: pi-body
A P granule that contains the PIWIL2-TDRD1 module, a set of proteins that act in the primary piRNA pathway. The pi-body corresponds to the cementing material between mitochondria found in gonocytes. (Gene Ontology, GO_0071546)
Link: http://amigo.geneontology.org/amigo/term/GO:0071546
